Set: Gastro-enteropancreatic neuroendocrine tumor
Species: Homo sapiens
Database: Enrichr library Rare Diseases GeneRIF Gene Lists
Set type: genes associated with a disease
Resource: https://www.ncbi.nlm.nih.gov/gene/about-generif

Genes (10):
CHGA, TYMS, FLT4, KDR, ENO2, TERC, FOXM1, BRAF, VEGFA, CD274
